# peripheral blood lymphocyte

Organism: Homo sapiens
Source: Harmonizome dataset TISSUES Text-mining Tissue Protein Expression Evidence Scores
Set type: tissue
Association: protein-tissue associations from automated text-mining of biomedical literature
Measurement: association by text-mining

Peripheral blood lymphocytes are mature lymphocytes that circulate in the blood, rather than localising to organs, such as the spleen or lymph nodes. They comprise T cells, NK cells and B cells. (BRENDA Tissue and Enzyme Source Ontology, BTO_0004729)

Genes (474):
IL2, CD4, NCAM1, CD19, B3GAT1, HLA-A, IL2RA, CD79A, CD69, CD5, IFNA1, GSTT4, GSTT1, GSTM1, HLA-C, IL4, OAT, TRAC, PRF1, XRCC1, CD38, HLA-B, TFRC, TNF, GNG8,
ICAM1, ADA, ITGAL, FASLG, CCR5, HPRT1, IGHV3-30, XRCC3, B2M, CD8B, ANXA5, HLA-DRB1, ERCC2, CD58, TP53, CXCR3, CD247, SELL, FOXP3, PTPRC, CD7, PMEL, CD80, CD2, ALB,
CD27, IFNG, ACP3, ITGAM, ERVW-1, IGHV3-9, CSF2, ITGA4, H2AX, CYP1A1, PNP, GSTP1, CD22, TGFB1, NPB, NT5E, IGHV4-39, CYP2E1, MBP, XPC, MRAP, CD44, IL6, GZMB, TF,
CASP3, IL1B, KLRK1, IL10, MNT, KLRD1, IFNB1, CCNT1, ERCC1, GZMA, CD40LG, MLANA, SRY, BCL2, PTER, PARP1, ACP2, SLC5A8, IGLV7-43, DRD3, LCK, KLRB1, NELFCD, IFNA2, TRBV30,
LTA, CRP, GSTA1, TG, TXK, TRGJ1, GSTA3, GSTA4, GSTA2, SAG, HLA-E, GUSB, CD6, CD34, HSPA4, EPHX1, CD40, HRAS, CYP4V2, BRCA1, FTL, OGG1, CTLA4, BAX, FTH1,
CD86, WDR3, CDK9, IFNLR1, LPO, VPS9D1, MT1F, IL5, NR3C1, TADA1, ERCC5, RP9, HLA-G, CCR7, CD52, FCER2, GNLY, CD28, ITGAE, AGO2, TGM4, KIR2DL1, CD276, IL7, DRD5,
SOD2, IL7R, TYR, CCR3, TNFRSF8, RAD51, ICAM3, VCAM1, ABCB1, PIGT, CCL3, TNFRSF1A, CCL4L2, CDKN2A, KIR2DS4, CCL4L1, INS, TNFSF10, CXCL10, MSH2, MT1X, MADCAM1, TMT1A, CXCR4, SNRNP70,
TRBV23-1, AFP, CYP1B1, TMPRSS13, PRRC2C, ACTG1, FAS, MT1H, TRBV19, SRSF1, CD48, ACTB, TRAM1L1, KRT40, SP100, IL15, KLRC1, VPS29, CCR2, BRCA2, MT1E, CCL4, ICAM2, GPX1, CD83,
CD55, CAT, MUC1, TNFRSF1B, FN1, SKP1, TAT, HPGDS, BCL2L1, S1PR1, IL1A, MLH1, CASP8, LYZ, MT1A, THY1, GPX5, PRKDC, HSPD1, PHB2, DRD4, HLA-DRB4, GPX4, HOXC4, WDR76,
C1QBP, CCND3, HDLBP, SUSD6, AFF2, USF2, CD81, DPP4, POMC, XRCC6, KRTAP9-3, LGALS3BP, NFAT5, ITGA2, SIGLEC10, DNTT, CNTN5, IDS, KIR2DL3, MBTPS1, TENT4A, ATM, PRR7, COL4A5, FHIT,
LONP1, MAFG, CCL17, CD24, FCGR3A, TSPO, TK1, CNOT6L, JAK3, CFAP90, HSPA14, MT1G, GZMH, LRR1, IL13, ERCC4, LY6K, RASL11B, FMR1, MT1B, CXCL9, CDR1, MAGIX, NDUFA5, IGSF6,
HLA-DQB3, TNFSF13B, TET1, KLK3, FTHL17, XIAP, ERBB2, MRE11, JUN, TRIM37, REXO1L1P, ALPG, NUDT10, CD70, MUTYH, ALPL, DCK, ALPP, DPP9, KIR3DL1, DMD, AKAP3, RENBP, CHL1, IFNAR2,
SCN1A, HLA-DQA1, NUP54, CCND2, CT83, CFI, ZFY, BIRC5, FUT4, MTHFR, APOBEC3G, GZMK, DDB2, MAGEA6, CD46, CT45A1, CCND1, SELE, AKAP4, VIL1, MAG, LSM1, PLVAP, ADK, CFB,
RB1, IL21, TNIP1, A3GALT2, FCGR1A, TSHR, TMPO, LAPTM4B, NUCLEOLIN, CD37, TAP2, CTSO, PCSK9, FGF6, ATL2, RRM1, STX10, SCGB1D1, MAGEA3, HAPLN1, HBE1, SPEG, AMD1, PRM2, HSPA1L,
CKAP2, LMAN1, MS4A6A, NCR1, PDE4C, SERPINA1, CXCL8, SERPINH1, CNTN2, SERPINA6, CHRFAM7A, LAG3, DHX32, EFTUD2, C12orf57, F8, CXCR5, ETV6, SHKBP1, SNRPE, AR, APRT, CCR6, PRTN3, IGHV3-11,
HLA-DRB5, MDM2, MKI67, CSN1S1, RNASEH2A, DYNLT1, MOG, PPIB, MIF, XRCC4, RNASEL, MICA, CDA, CYP7B1, TNFRSF18, PPIG, IRX2, POLR3A, RFXANK, ESD, SERPINA2, TP53BP1, SLC25A13, BCL2L11, IL18,
GABRG2, CASP9, CXCL12, TCHH, TUSC2, CD72, SURF6, CD3G, CMKLR2, CD53, TKFC, RET, IL2RB, CCR1, STAT1, ALDH2, IGLC3, TMEM132D, CKLF, IGF1, HAS1, PTPN13, CHRNA5, MAP3K20, FGR,
AVIL, NBN, SAMHD1, TPO, HSP90AA1, HLA-DPB1, CHRNA10, DCT, XRCC5, EPCAM, TCN2, KNTC1, CLEC10A, ADAP2, TTK, KLRC2, FGFBP2, CDK4, CCL27, ARPP21, CD33, DLGAP4, TNFSF8, SLITRK1, PTPN3,
DUT, HSPA8, HSPG2, SLAMF6, DGCR8, CARS1, GPI, H2AC20, ACOT1, H2AC18, H2AC19, MYC, CALM1, CD59, TPT1, NOB1, ADRA1D, SEMA4D, PPBP, XRCC2, ORC3, NF2, FCGBP, IL9
